Relations of Homo sapiens PRKCSH in curated interaction databases, through Pathway Commons

PRKCSH interacts with ACADM (BioGRID) [PMID 26344197]; ACTR1A (BioGRID) [PMID 35831314]; AGR2 (BioGRID) [PMID 30575818]; AKAP1 (BioGRID) [PMID 34079125]; ANAPC7 (BioGRID) [PMID 26186194]; ANP32A (BioGRID) [PMID 24981860]; ANP32B (BioGRID) [PMID 24981860]; ARFGEF1 (BioGRID) [PMID 35831314]; ARHGAP19 (BioGRID) [PMID 32203420]; ARHGAP24 (BioGRID) [PMID 36168627]; ARHGAP39 (BioGRID) [PMID 32203420]; ARL4D (IntAct/BioGRID/HPRD) [PMID 16169070]; ARMCX3 (BioGRID) [PMID 22863883]; ATG3 (BioGRID) [PMID 35831314]; ATP5IF1 (BioGRID) [PMID 24981860]; AURKA (IntAct/BioGRID) [PMID 26186194, 28514442, 33961781]; AXL (IntAct/BioGRID) [PMID 35384245]; BAP1 (BioGRID) [PMID 35446349]; BASP1 (BioGRID) [PMID 24981860]; BBS1 (BioGRID) [PMID 26186194]; BCAP31 (BioGRID) [PMID 34079125]; BCL7B (BioGRID) [PMID 33961781]; BIRC3 (BioGRID) [PMID 30948266]; BMI1 (IntAct) [PMID 34316702]; BRCA1 (BioGRID) [PMID 26831064].
PRKCSH interacts with BSG (BioGRID) [PMID 34709727]; BUB1B (BioGRID) [PMID 22863883]; C12orf43 (BioGRID) [PMID 33961781]; CALM1 (BioGRID) [PMID 24981860]; CALM2 (BioGRID) [PMID 24981860]; CALM3 (BioGRID) [PMID 24981860]; CALR (BioGRID) [PMID 22939629, 24981860]; CALR3 (BioGRID) [PMID 31056421, 34079125]; CALU (BioGRID) [PMID 34079125]; CANX (BioGRID/HPRD) [PMID 8910335, 22939629]; CAPRIN1 (BioGRID) [PMID 35831314]; CD274 (BioGRID) [PMID 32941674]; CDC37 (IntAct/BioGRID) [PMID 30021884]; CDC5L (IntAct) [PMID 31413325]; CFTR (IntAct/BioGRID) [PMID 26618866, 36012204]; CHMP4C (BioGRID) [PMID 31586073]; CLEC4E (BioGRID) [PMID 34709727]; CMAS (BioGRID) [PMID 33961781]; CMSS1 (BioGRID) [PMID 33961781]; COL1A1 (IntAct) [PMID 26848503]; COPG1 (IntAct/BioGRID) [PMID 26186194, 28514442]; COX4I1 (IntAct/BioGRID) [PMID 29568061, 34079125]; CUL3 (BioGRID) [PMID 35563538]; CUL7 (BioGRID) [PMID 24711643]; CYB5A (BioGRID) [PMID 31536960].
PRKCSH interacts with CYB5B (BioGRID) [PMID 31536960]; DCTN1 (BioGRID) [PMID 35831314]; DCTN2 (BioGRID) [PMID 35831314]; DCTN4 (BioGRID) [PMID 35831314]; DCTN5 (BioGRID) [PMID 35831314]; DDX39B (BioGRID) [PMID 35973989]; DENND6A (IntAct/BioGRID) [PMID 26186194, 28514442, 33961781]; DMD (IntAct/BioGRID) [PMID 30021884]; DNA2 (BioGRID) [PMID 26186194, 33961781]; DNAJA1 (BioGRID) [PMID 26344197]; DNAJB11 (BioGRID) [PMID 33957083]; DNAJB12 (BioGRID) [PMID 33957083]; DNAJB14 (BioGRID) [PMID 33957083]; DNAJB9 (BioGRID) [PMID 33957083]; DNAJC10 (BioGRID) [PMID 33957083]; DNAJC18 (BioGRID) [PMID 33957083]; DNAJC3 (BioGRID) [PMID 33957083]; DNAJC30 (BioGRID) [PMID 33957083]; DOCK7 (IntAct/BioGRID) [PMID 32203420]; DOCK8 (IntAct/BioGRID) [PMID 32203420]; DPP4 (BioGRID) [PMID 34709727]; DRAP1 (BioGRID) [PMID 35831314]; E2F1 (BIND) [PMID 12808131]; EDEM3 (BioGRID) [PMID 28366632]; EFNB3 (IntAct/BioGRID) [PMID 28514442, 33961781].
PRKCSH interacts with ELF3 (IntAct) [PMID 17353931]; ELP1 (BioGRID) [PMID 35831314]; EPHA10 (IntAct/BioGRID) [PMID 35384245]; EPHA8 (IntAct/BioGRID) [PMID 35384245]; ERLEC1 (BioGRID) [PMID 26344197]; ESR1 (IntAct/BioGRID) [PMID 20348541, 25604459]; ESR2 (IntAct) [PMID 25604459]; EWSR1 (BioGRID) [PMID 24999758]; EZH2 (BioGRID) [PMID 36517590]; FBXO7 (BioGRID) [PMID 35182481]; FCSK (IntAct/BioGRID) [PMID 26186194, 28514442]; FGD5 (BioGRID) [PMID 33762435]; FKBP3 (BioGRID) [PMID 24981860]; FLII (BioGRID) [PMID 35831314]; FNDC3A (BioGRID) [PMID 32963011]; FXR1 (IntAct/BioGRID) [PMID 21653829]; G3BP1 (BioGRID) [PMID 35831314]; GABARAPL2 (IntAct) [PMID 17353931]; GANAB (IntAct/BioGRID/HPRD) [PMID 10764837, 10929008, 22863883, 22939629]; GBA3 (IntAct/BioGRID) [PMID 21988832]; GET4 (IntAct/BioGRID/HPRD) [PMID 16169070]; GPC1 (BioGRID) [PMID 27576135]; GPR107 (BioGRID) [PMID 33961781]; GSK3B (BioGRID) [PMID 30711629]; H2AX (IntAct/BioGRID) [PMID 20000738].
PRKCSH interacts with H2BC3 (BioGRID) [PMID 27248496]; HCFC2 (BioGRID) [PMID 33961781]; HNRNPU (BioGRID) [PMID 35831314]; HSP90AA1 (BioGRID) [PMID 35831314]; HSP90B1 (BioGRID) [PMID 22939629]; HSPA13 (BioGRID) [PMID 33957083]; HSPA1A (BioGRID) [PMID 32687490]; HSPA1B (BioGRID) [PMID 32687490]; HSPA5 (IntAct/BioGRID) [PMID 24189400, 33957083]; HSPA7 (BioGRID) [PMID 32687490]; IKBKE (IntAct) [PMID 17353931]; INO80C (BioGRID) [PMID 33961781]; INTS7 (BioGRID) [PMID 26186194]; IPO9 (BioGRID) [PMID 26344197]; ITSN1 (BioGRID) [PMID 33961781]; JUN (IntAct) [PMID 25609649]; KCNK3 (IntAct) [PMID 36012204]; KCTD10 (BioGRID) [PMID 31280863]; KIF27 (IntAct/BioGRID) [PMID 30021884]; KLF16 (IntAct/BioGRID) [PMID 35140242]; KLF8 (IntAct/BioGRID) [PMID 35140242]; KLRG2 (BioGRID) [PMID 33961781]; KPNA2 (BioGRID) [PMID 35831314]; LDHA (BioGRID) [PMID 26344197]; LRRC59 (BioGRID) [PMID 34079125].
PRKCSH interacts with LRRD1 (IntAct/BioGRID) [PMID 30021884]; MAGT1 (BioGRID) [PMID 33961781]; MALT1 (BioGRID) [PMID 33961781]; MAP2K7 (IntAct/BioGRID) [PMID 32707033]; MAPK3 (BioGRID) [PMID 33961781]; MAPT (IntAct) [PMID 35063084]; MARCKS (BioGRID) [PMID 24981860]; MATR3 (BioGRID) [PMID 35831314]; MAX (BIND) [PMID 12808131]; MCM6 (BioGRID) [PMID 35831314]; MYC (BIND) [PMID 12808131]; MYLK (IntAct/BioGRID) [PMID 32707033]; MYLK4 (IntAct/BioGRID) [PMID 32707033]; MYO18A (BioGRID) [PMID 33961781]; NANOGNB (IntAct/BioGRID) [PMID 30021884]; NASP (BioGRID) [PMID 35831314]; NCAPG (BioGRID) [PMID 35831314]; NCAPH (BioGRID) [PMID 35831314]; NEDD4 (IntAct/BioGRID) [PMID 24981860]; NIPSNAP2 (BioGRID) [PMID 31536960]; NOL6 (BioGRID) [PMID 33961781]; NOP56 (BioGRID) [PMID 34079125]; NRF1 (BioGRID) [PMID 35831314]; NTRK1 (BioGRID) [PMID 25921289]; NUP153 (BioGRID) [PMID 22939629].
PRKCSH interacts with OTUB1 (IntAct) [PMID 26752685]; P4HB (BioGRID) [PMID 22939629]; PAICS (BioGRID) [PMID 22863883]; PARK7 (BioGRID) [PMID 24981860]; PDCL3 (BioGRID) [PMID 35831314]; PDIA4 (BioGRID) [PMID 24981860, 34079125]; PDRG1 (BioGRID) [PMID 33961781]; PEBP1 (BioGRID) [PMID 24981860]; PEX14 (IntAct/BioGRID) [PMID 26186194, 28514442, 33961781]; PFN1 (BioGRID) [PMID 24981860]; PGAM1 (BioGRID) [PMID 24981860]; PGK1 (BioGRID) [PMID 24981860]; PHOSPHO1 (IntAct/BioGRID) [PMID 28330616]; PINK1 (BioGRID) [PMID 31300519]; PITRM1 (IntAct/BioGRID) [PMID 26186194, 28514442, 33961781]; PLAAT3 (BioGRID) [PMID 33961781]; PLCZ1 (IntAct/BioGRID) [PMID 30021884]; PLD3 (BioGRID) [PMID 35007762]; PLGRKT (IntAct/BioGRID) [PMID 29568061]; PMAIP1 (BioGRID) [PMID 32913203]; PNPT1 (BioGRID) [PMID 22939629]; POP4 (IntAct/BioGRID) [PMID 26186194, 28514442]; PPIB (IntAct/BioGRID) [PMID 24981860, 30021884]; PRDM15 (IntAct/BioGRID) [PMID 30021884]; PRKCZ (BIND/IntAct/BioGRID) [PMID 15707389, 32707033].
PRKCSH interacts with PRKN (BioGRID) [PMID 24244333]; PTMS (BioGRID) [PMID 24981860]; PTPRC (BioGRID/HPRD) [PMID 9148925]; PTPRE (BioGRID) [PMID 27432908]; PTPRN (IntAct/BioGRID) [PMID 27880917]; PTPRO (BioGRID) [PMID 27432908, 28675297]; PUS7 (BioGRID) [PMID 33961781]; PXMP2 (BioGRID) [PMID 34079125]; QRICH1 (BioGRID) [PMID 22863883]; RANBP6 (BioGRID) [PMID 22863883]; RBM8A (BioGRID) [PMID 24981860]; RGS2 (IntAct/BioGRID/HPRD) [PMID 16169070, 21900206]; RIN3 (BioGRID) [PMID 32552912]; RMDN3 (BioGRID) [PMID 32877691]; RPS6 (IntAct/BioGRID) [PMID 21988832]; SEC61B (BioGRID) [PMID 34079125]; SH3GL1 (BioGRID) [PMID 35831314]; SLC27A2 (IntAct/BioGRID) [PMID 26186194, 28514442, 33961781]; SMARCB1 (IntAct) [PMID 30108113]; SMC2 (BioGRID) [PMID 35831314]; SMC4 (BioGRID) [PMID 35831314]; SOD1 (IntAct/BioGRID) [PMID 29128334]; SPAG17 (IntAct/BioGRID) [PMID 30021884]; SRP19 (BioGRID) [PMID 33961781]; SRRT (BioGRID) [PMID 26344197].
PRKCSH interacts with STMN1 (BioGRID) [PMID 24981860]; STT3B (BioGRID) [PMID 33961781]; STXBP3 (BIND) [PMID 15707389]; SUMO2 (BioGRID) [PMID 24981860]; SYNE3 (BioGRID) [PMID 34079125]; SYNJ2BP (BioGRID) [PMID 31536960]; TCTN1 (IntAct/BioGRID) [PMID 26638075]; TCTN3 (IntAct/BioGRID) [PMID 26638075]; TGOLN2 (BioGRID) [PMID 35696571]; TKT (BioGRID) [PMID 24981860]; TMEM106B (BioGRID) [PMID 33545068]; TOGARAM1 (IntAct/BioGRID) [PMID 30021884]; TP53 (BioGRID) [PMID 32807901]; TRAF6 (IntAct) [PMID 17353931]; TRIM25 (BioGRID) [PMID 29117863]; TRIM26 (BioGRID) [PMID 33869196]; TRIM33 (BioGRID) [PMID 36261009]; TRIM67 (BioGRID) [PMID 36215168]; TSC2 (IntAct/BioGRID) [PMID 26186194, 28514442, 33961781]; TUBA1A (BioGRID) [PMID 26186194]; TUBA4A (IntAct/BioGRID) [PMID 28514442]; TUBB3 (IntAct/BioGRID) [PMID 26186194, 28514442]; UBE2M (BioGRID) [PMID 28581483]; UBE4A (BioGRID) [PMID 35831314]; UNC13C (IntAct/BioGRID) [PMID 30021884].
PRKCSH interacts with UPF3B (BioGRID) [PMID 35831314]; UQCRC2 (BioGRID) [PMID 26344197]; USP15 (BioGRID) [PMID 35831314]; VAPA (BioGRID) [PMID 34079125]; VDR (BioGRID) [PMID 21988832]; VIRMA (BioGRID) [PMID 29507755]; WDHD1 (BioGRID) [PMID 35831314]; YTHDF1 (BioGRID) [PMID 33961781]; ZRANB1 (BioGRID) [PMID 35944360].
PRKCSH is in a complex with GANAB (IntAct) [PMID 10929008, 14681455].